Organism: Rattus norvegicus
Source: TISSUES (Jensen lab), experiments channel; confidence from 1 to 5
Aspect: BrendaTissueOBO
Further genes annotated only to more specific terms: 10675

Genes annotated directly: confidence 2, Array (695):
Atp6v1f, Gcg, Irf1, C1s, Rap1b, Ctsb, Maoa, Snf8, Prr13, Comt, Anxa2, Hsd11b2, Arpc1b, Gadd45a, Dapk2, Degs2, Lypla1, Cdc42, Slc6a17, Crp, Qdpr, Rhob, Rab11b, Nme1, Dpep1,
Ugdh, Ocln, Taldo1, Errfi1, Ccnl1, Clca4, Pfn1, Pigf, Cdc37, Akr1b1, Rpn1, Ddt, Csde1, Capza2, Hmgcl, Tspan3, Vamp3, Gne, Prkacb, Ybx3, Edf1, Psmc5, Mgp, Wfdc1, Dynlrb1,
Apoe, Litaf, LOC100360507, Slc12a2, Tff3, Map1lc3a, Ndufa5, Abracl, Ccnd1, Ptn, Tmed2, Tbc1d23, Atp5mc1, Dhx9, Tars1, Ezr, Ucp2, Prss8, Map2k2, Hnrnpa1, Mrps31, Thy1, Ptms, Elovl5, Myadm,
Hprt1, Ap2b1, Ahcy, Prpsap1, Stmn1, Ptprf, S100a4, Gsta4, Atp6v1d, Fabp4, Srsf11, Tcta, Mif, Oat, Nphp1, Ech1, Nat2, Cept1, Cript, Ube2a, Csrp2, Galnt6, Pawr, Txnl1, Psmb6,
Vps29, Psma4, Lipa, Copb2, Mapkapk3, Hmgcs1, Arf1, Atp1b3, Vhl, Adipor2, Lpl, Efemp1, Bloc1s2, Cxcl14, Csrp1, Gak, Acsl3, Fbxw5, Cabin1, Psmd1, Fdft1, Eif5, Psmb9, Chmp1a, Arf5,
Ctbp1, Cryab, Ifitm3, Fkbp2, Anapc5, Ctsd, Furin, Rpa3, Mat2a, Lrrc59, Fmc1, Sfxn3, Gde1, Twf1, Psma3, Rheb, Tkt, Ppp2r5a, Hyou1, Gng10, Pla2g2a, Myl12b, Acads, Ppp1cc, Dnaja2,
Ctsl, Igfbp2, Acly, Pgrmc1, Cd47, Tc2n, Mt2, Ywhag, Atp6v0c, Mdh1, Sult1a1, Ufsp2, Rtcb, Calu, Cyb5a, Ddost, Cgref1, Hook1, Dut, Man2b1, Mrpl3, LOC100911361, Nedd8, Sord, Eif4a2,
Uqcc4, Hdlbp, Sec31a, Hnrnpf, Cyp4f1, Gstt2, Ndufb6, Tjp1, Lgals1, Rnf130, Nnt, Pnrc2, Ywhae, Brcc3, Hsd17b4, Nat1, Akr1c12, Psmc2, Sec61b, Plekha1, Pdha1, Egr1, Scd, Eif3b, Ap2m1,
Mvp, Anxa1, Bdh1, Tuba1a, Ppib, Exoc3, Aph1a, Slc16a1, Lum, Snrnp70, H2az1, Nup58, Eci1, Rbpms, Ptgr1, Washc3, Park7, Cyc1, Mrpl13, Snrpd3, Eif3m, Serbp1, Nucleolin, Add1, Capn2,
Pmp22, Uqcc2, Psmb1, Tex261, Nup62, Col1a2, Mrfap1, Ces1d, Plaat3, Zfp36l1, Pomp, Me1, Dnajc5, Igfbp3, Snap23, RT1-Da, Akr7a3, Txn2, Tspo, Pfkp, Cd48, Cds1, Timp1, Dgka, Sod1,
Azin1, Ccnd2, Idh2, Idh3g, Rpp21, Eif2ak3, Calr, Aopep, Acadm, Naa20, Abhd14b, Srsf5, Fam111a, Polr2g, Des, Atp2a2, Gnl3, Slc5a6, Ppil3, Nme2, Ppp2r2a, Tmed10, Ldha, Mcm6, Hmgb1-2,
Atp5mc2, Eif2s1, Dnpep, Cpt1a, Cand1, Map2k1, Mep1a, Arpc5l, Hsph1, Smc1a, Sdc1, Gnb2, Cd59b, Mapk14, Lmna, Matr3, Srsf2, Mapk6, Psmd11, Esrra, Trim63, Cpe, Rraga, Dnaja1, Jup,
Pkm, Cited2, Fuca1, Hsd17b10, Got2, Slc4a2, Ybx1-ps3, F2r, Ergic1, Nap1l4, C1r, Fcgrt, Pam, Ndufa8, Insig1, C9h6orf141, Tpm3, Ssb, Rbbp7, S100a1, Ndrg2, Pmpcb, Fkbp1a, Pttg1ip, Hspb1,
Mgst1, Hibadh, Psme2, Pnrc1, Ywhaq, Ptp4a2, Lta4h, Svil, Cdh17, Fut2, Sdha, Pafah1b1, Hspa9, Vcp, Tra2b, Mtarc2, Gpx4, Higd2a, Use1, Ppm1a, Ube2i, Camk2d, Ahnak, Flnc, Akr7a2,
Ndufb3, Hadha, Pdlim1, Gnai2, Fnta, Slc25a1, Rac1, C1qb, Ndufv2, Tubb2b, Prkcd, Pdia3, Marcks, Slc2a1, Epcam, Flot1, Hmbs, Acat1, Mmadhc, Casp1, Macroh2a1, Coxfa4, Mapk3, Auh, Gnb1,
Acot7, Snx4, Cyp51, Slc35a1, Elob, Copb1, Mrps6, Polr2f, Hspb6, Zfp706, Pdia6, Psma7, Mpst, Tufm, Ywhab, Mep1b, Fryl, Cd55, Sgk1, Stx5, Clrn3, Ccdc124, Pdcd10, Tomm20, Mogs,
Rhoc, Arf4, Plpp2, Sparcl1, RT1-Ba, Top2a, Cox7a2l, Sec62, Dync1li2, Itgb1, Pdlim3, Serinc3, Fxyd4, Ipo7, Cyba, Cd81, Bnip3l, Akr1a1, Ctdsp1, Agrn, Sart1, Cpsf7, Eif4h, Ctsc, Lamp1,
Atp2a3, Cldn7, Ap2s1, Ndufs8, Papss1, Ptbp3, Pc, Ilkap, Sult1b1, Mrpl23, Cth, Tle5, G3bp2, Amd1, Id1, Ndufs4, Nfe2l2, Slc4a7, Hsd17b12, Tomm6, Gstm3-2, Pcp4, Mgst2, Smc4, Sdc4,
Aifm1, B3galt5, Mtfr2, Il18, Clns1a, Amy2a3, Grpel1, Abcd3, Vim, Cd63, Gnptg, Ssr3, Slc25a3, Dbi, Cnpy2, Ndufc2, Slc25a10, Alas1, Hnrnpu, Aftph, Apeh, Hmgb2, Clu, Rfc4, Nudt4,
Bcl2l15, Itpr3, Ralbp1, Bad, Dnajb1, Dnm2, Cnnm4, Gstp1, Zfand6, Bpnt1, Cnn3, Ptprc, Ncoa4, Rabac1, Postn, Ciao2b, Jun, Tmbim6, Gabarapl2, Huwe1, Hnrnpk, Foxk2, Acox1, Sorbs2, Cr1l,
Ppm1b, Dars1, Psma1, Igf1, Slc25a11, Anxa5, Tprg1l, Mgat2, Ppa2, Tnk2, Tmt1b, Psmd4, Glod4, Rpl14, C1qbp, Papola, mt-Nd5, Ndufc1, Tpd52, Ubxn1, Ppp2r1a, Mfsd6, Minpp1, Gclm, Col5a2,
Arf6, Timp2, Hk2, Psmc1, Nenf, Edem3, Maea, Fn1, Tvp23b, Fdx1, Pygb, Hadhb, Ptov1, Ppp1ca, Tf, Cltb, Amfr, Raf1, Scp2, Pdgfra, Ctss, Krt20, Anxa4, Celf1, Msmo1,
Plpp1, Mfge8, Cltc, Vmp1, Glud1, Bex3, Aqp3, Plrg1, Samd1, Slc44a4, Ndufb10, Akap12, Cbfb, Pcsk7, Sdcbp, Hdac2, Becn1, Morf4l2, Ndufs7, Id2, Ptpn2, Psmc4, Ube2b, Eloc, Smarcb1,
Rabggtb, Chmp2a, Rnh1, Nap1l1, Itm2b, Ndufb5, Ca4, Hmga1, Prdx2, C17h5orf24, Cd82, Nucb1, Idh1, Ivd, Eif4e2, Txnrd1, Pcna, Cmtm6, Atp12a, Timm29, Sri, Decr1, Slc25a4, Aprt, Arl1,
Ralb, Cyp3a62, Marchf8, Taf10, Uqcrc2, Ppdpf, Nsfl1c, Gale, Bud31, Clta, Impa1, Slc9a3, Napa, Rab10, Sfpq, Lamp2, Papss2, Ncbp2, Rchy1, Dlst, Atp6v1a, Sec11a, Hspa1b, Cat, Nqo1,
Gch1, Ak3, Prdx3, Aldh1a1, Atp5f1a, Calml4, Aplp2, Chgb, Cldn3, Acadl, Acsl5, Muc13, Fkbp4, Maf, Tmigd1, App, Snrpb, Ddx39b, Odc1, Capza1, Fis1, Ifrd1, Acat2, Dad1, Pdhb,
Rab28, Npm1, Cipc, Ddx39a, Pebp1, Gabarap, Aldh2, Ppp2cb, Ndufb2, Ndufa9, Txnip, Cnn1, Tecr, Tmpo, Dnaja4, Psmb3, Ckb, Erp29, Fam162a, Cyb5r3, Pxn, Psma5, Cdk5rap3, Akt1, Mprip,
Ppp2r3a, Cct3, Hsd3b2, Ddx46, Etfdh, Copz1, Polr1d, Coro1a, Grn, Tmem47, Btg2, Psmb2, Rpn2, Klf9, Iqgap2, Phb2, Ndufa3, Grina, C5h1orf210, Cavin3

Genes annotated directly: confidence 1, Array (1103):
5330417C22Rik, Aagab, Abcb6, Abcc3, Abo, Acaa1a, Acadvl, Ache, Aco1, Acp5, Acsl1, Acsl4, Acta1, Acvr2b, Acy1, Adam17, Adap1, Adcy6, Add3, Adgrl1, Adgrl2, Adissp, Adk, Adora2b, Aebp1,
Aggf1, Agt, Agtr1a, Agxt, Aif1, Aimp2, Akap1, Akap8, Akip1, Akr1c14, Aktip, Alad, Alb, Alcam, Aldh3a2, Aldh7a1, Aldob, Aldoc, Alg10, Alox15, Alpl, Ampd3, Anapc15, Anapc16, Anapc4,
Ank3, Ankfy1, Ankib1, Anxa6, Aoc1, Ap1b1, Ap1s1, Ap1s3, Ap2a2, Ap3m1, Ap4s1, Apba3, Apbb1, Apex1, Apmap, Apoa1, Apob, Apobec1, Apoc3, Aqp1, Aqr, Arc, Areg, Arf3, Arfgap1,
Arfgap2, Arfrp1, Arhgap1, Arl3, Arl4a, Arl6ip4, Arl6ip6, Arpc4, Arrb2, Arrdc1, Asah1, Asl, Asnsd1, Ate1, Atg16l1, Atp13a1, Atp1a2, Atp2b1, Atp2c1, Atp6ap1, Atp6v0a1, Atp6v1c1, Atp9a, Atrn, B4galt6,
Bacc1, Bag6, Bak1, Bcar1, Bckdha, Bckdhb, Bcl2l1, Bdnf, Bet1l, Bgn, Bicd2, Bin1, Blmh, Blvra, Bmal1, Bmp3, Bmpr1a, Bmyc, Boc, Bpifa2f, Brap, Btg3, Bud13, C19h19orf53, C2cd4b,
C4h2orf68, C7h8orf33, C8h15orf61, C9h2orf69, Cacna1a, Cacna1d, Cacna2d1, Cadps2, Calb1, Cald1, Camk1, Cap1, Capg, Casp2, Casp3, Casp6, Cast, Casz1, Cby1, Ccdc88c, Ccl11, Ccl2, Ccl20, Ccnb1, Ccnd3,
Ccndbp1, Ccne1, Ccng1, Cd14, Cd44, Cd53, Cdc123, Cdc34, Cdc42ep3, Cdc5l, Cdipt, Cdk1, Cdk13, Cdk16, Cdk17, Cdk4, Cdo1, Cdx1, Cebpb, Cela1, Cfd, Cfp, Champ1, Chd2, Chga,
Chka, Chkb, Chn2, Chordc1, Ciao1, Cibar1, Clcn3, Clip2, Clpb, Cluh, Cmc2, Cngb1, Cnksr2, Cnksr3, Cnot2, Cnp, Cnppd1, Cnrip1, Col4a5, Cops7a, Cops8, Coq3, Cox4i2, Cox6c, Coxfa4l2,
Cpd, Cpq, Cpsf3, Cpsf4, Cpt2, Cptp, Crem, Crip2, Crot, Cryba4, Crybb1, Csnk1d, Csnk2a1, Csnk2b, Ctbs, Ctps2, Ctse, Ctsh, Cuta, Cx3cl1, Cxcl13, Cxcr4, Cyb5b, Cyp27a1, Cyp2d4,
Cyp4a1, Cyp4b1, Cyp4f6, Cyth2, Dact2, Dapk3, Dbn1, Dbnl, Dbp, Dcaf6, Dcakd, Dclk1, Dctn1, Ddah1, Ddit3, Ddrgk1, Ddx21, Ddx50, Deaf1, Dgat1, Dgkz, Dglucy, Dhcr7, Dhfr, Dhrs7b,
Dhx36, Dis3l2, Dkc1, Dlat, Dlg1, Dlgap4, Dmac2, Dnaja3, Dnajb5, Dnajb9, Dnm1l, Dock9, Dpm2, Dpp3, Dpp4, Dpyd, Drd3, Dtd1, Dus1l, Dusp1, Dusp6, Dync1h1, Dync1i2, Dynlt1, Dyrk1a,
Eaf1, Ebp, Ece1, Echs1, Edn2, Ednrb, Eed, Efna1, Eftud2, Ehmt2, Eid1, Eif2ak2, Eif2b1, Eif2b2, Eif2b3, Eif2b4, Eif2b5, Eif2d, Eif2s3, Eif3d, Eif4e, Eif4ebp1, Eif5b, Eln, Emb,
Emc8, Emd, Endod1, Eno3, Enpp2, ENSRNOP00000051312, Entpd2, Epb41l4b, Ephx1, Ephx2, Ercc1, Ero1b, Evl, Exoc2, F1LME6_RAT, F1M7Z6_RAT, Faah, Fabp5, Fabp6, Fah, Fam135a, Fam241b, Fam32a, Farsa, Fasn,
Fblim1, Fbp2, Fbxo22, Fbxo38, Fcgr2a, Fer, Fhip2b, Fhl2, Fkbp3, Flot2, Fntb, Fos, Fosl2, Foxa3, Foxn3, Frk, Fstl1, Fut1, Fxyd1, Fzd1, G0s2, G6pd, Gaa, Gabbr1, Gabrd,
Gal, Galnt5, Gamt, Gas6, Gas7, Gchfr, Gcnt3, Gdi2, Gfer, Gfm1, Ggcx, Ggh, Ghr, Ghrh, Ginm1, Gipc1, Git1, Glg1, Gls, Gls2, Gng8, Gnpat, Gnrh1, Gns, Golgb1,
Gon7, Gorasp1, Gosr1, Gosr2, Got1, Gpalpp1, Gpam, Gpc3, Gpd2, Gpr161, Gps1, Gpt, Gramd4, Grb2, Gria1, Grin1, Grin2c, Grip2, Grk6, Gse1, Gsk3a, Gsk3b, Gsr, Gss, Gsta1,
Gsta3, Gstk1, Gstm1, Gstm2, Gtf2b, Gtf2f2, Gtf3c1, Guca2b, Gucy1a1, Gucy1b1, Gucy2c, Guk1, Gyg1, H2ax, Hacd3, Hagh, Hax1, Hbp1, Hdhd2, Heatr5a, Hes1, Hgs, Hiat1-ps1, Hikeshi, Hist1h2af,
Hivep2, Hk1, Hmgcr, Hmox2, Hnf1a, Hnf4a, Hnrnpd, Homer1, Hpgd, Hras, Hsd11b1, Hsd17b2, Hsd17b6, Hsd17b8, Hsd3b7, Hsf1, Hspa1a, Hspa4, Ica1, Icam1, Id3, Ide, Idi1, Ift25, Igbp1,
Igf2, Igf2r, Igfbp6, Il12b, Il15, Il1b, Il33, Il4r, Il6r, Imp3, Inf2, Ing4, Ino80e, Inpp4a, Ins2, Irf3, Irf7, Irf8, Isoc2b, Itga1, Itga7, Itgae, Itgb4, Itpr1, Jag1,
Jak2, Jph2, Jtb, Junb, Kank2, Kars1, Kcna5, Kcnd3, Kcnh3, Kcnk1, Kcnk5, Kctd20, Khdrbs1, Kiaa0040, Kiaa0930, Kif13a, Klc1, Klf10, Klf6, Klhdc3, Kras, Krt10, Krtcap2, Kxd1, Kyat1,
Lad1, Lama3, Lamb2, Lcorl, Ldhb, Lemd2, Lep, Lgals9, Lhcgr, Lims1, Lin7a, LOC100909593, LOC102546572, LOC103690022, Lox, Loxl1, Lpar1, Lrpap1, Lss, Ltbp1, Lxn, Lysmd4, Lztr1, M0R6H0_RAT, Maco1,
Mag, Magt1, Man1a1, Man2c1, Manea, Map1a, Map1lc3b, Map2, Map2k5, Map3k12, Map6, Mapk8ip1, Mapk9, Mapt, Mark3, Mcm5, Mcpt1, Mcpt1l1, Mcpt8, Mcrs1, Mdfic, Mdm2, Mecr, Med1, Med13l,
Med6, Metrnl, Mfsd12, Mgat1, Mims1, Mkrn2os, Mllt10, Mlst8, Mmp10, Mmp2, Mms19, Mphosph8, Mpi, Mpv17l, Mpzl1, Mrpl11, Mrpl24, Mrpl38, Mrpl40, Mrpl44, Mrpl45, Mrpl50, Mrpl58, Mrps11, Mrps14,
Msh2, mt-Nd6, Mt3, Mta1, Mtdh, Mtfr1, Mthfd1, Mtmr10, Mtor, Mtrf1l, Muc1, Mxi1, Mybbp1a, Myc, Mycbp2, Mydgf, Myh3, Myo1e, Myo5b, Naa15, Nae1, Naga, Nalcn, Nbl1, Ncam1,
Nckap1, Ndrg3, Ndrg4, Ndufaf3, Nectin1, Nedd4, Nefh, Nek7, Neurl3, Nexn, Nf1, Nfia, Nfib, Nfix, Nfkb1, Nfkbia, Nfyb, Nfyc, Ninj1, Nipal2, Nkapd1, Nktr, Nlrp6, Nmt1, Nolc1,
Nos3, Npepps, Nptn, Nptx2, Nr1d2, Nr1h2, Nr1h4, Nr2f6, Nr3c1-2, Nr3c2, Nr4a1, Nras, Nrdc, Nrg1, Nrgn, Nsdhl, Nsg1, Ntf3, Nudc, Nup153, Nup54, Nup88, Nup98, Nxf1, Nxt1,
Oma1, Ormdl2, Ormdl3, Oxnad1, Oxr1, P2rx2, P2rx4, P4ha1, Pacs1, Padi4, Pafah1b2, Paip1, Pak1, Paqr3, Parp1, Parp2, Patj, Paxx, Pcbd1, Pcca, Pck1, Pcm1, Pcmt1, Pcmtd1, Pcmtd2,
Pcolce, Pcsk6, Pctp, Pcyt2, Pdap1, Pdcd2, Pdcl, Pde2a, Pde4a, Pde4b, Pdia4, Pdk2, Pdp1, Pdpk1, Pdyn, Pdzd11, Pea15, Per2, Pet100, Pex14, Pex2, Pex6, Pfdn2, Pfkfb1, Pfkfb2,
Pfkm, Pgap2, Pggt1b, Phactr4, Phax, Phb1, Phf20, Phgdh, Phldb1, Phrf1, Pi4ka, Pi4kb, Pias3, Pin1, Pip4k2c, Pip4p1, Pip5k1c, Pisd, Pitpna, Pitpnb, Pja2, Pkia, Pkib, Pkn1, Plat,
Plcb1, Plcb3, Plcb4, Plcg1, Pld1, Plec, Plekhm2, Plekho1, Plin2, Pllp, Plod3, Plp1, Plpp3, Pmepa1, Pmpca, Pnlip, Pnn, Pnoc, Pnpo, Polb, Pold3, Polr3a, Polr3k, Por, Ppard,
Pparg, Ppid, Ppif, Ppip5k2, Ppox, Ppp1r10, Ppp1r12a, Ppp1r1a, Ppp2ca, Ppp2r2b, Ppp3ca, Ppp5c, Ppp6c, Ppt1, Ppt2, Prim1, Prkaa2, Prkab1, Prkaca, Prkar1a, Prkar1b, Prkar2b, Prkcb, Prkce, Prkcz,
Prkg2, Prlr, Prmt1, Prmt7, Prnp, Prpsap2, Prss1, Psat1, Psmb8, Psmc3, Psmd13, Psmd2, Psme4, Ptbp1, Pten, Ptgds, Ptgfrn, Ptgir, Ptgs1, Ptk2, Ptk2b, Ptpmt1, Ptpn1, Ptpn23, Ptpn3,
Ptpn6, Ptpra, Ptpro, Ptprr, Ptprs, Pts, Pttg1, Purb, Pxmp2, Pygl, Pygm, Pyy, Pzp2, Rab13, Rab14, Rab33b, Rab3b, Rab3ip, Rab4b, Rab5b, Rab6a, Rab7a, Rabep1, Rabgap1l, Rad23a,
Rala, Ralgapa1, Ralgds, Rara, Rb1, Rbck1, Rbm10, Rbp4, Rcn2, Rcn3, Resp18, Rev1, Rfk, Rfx5, Rgcc, Rgs1, Rhno1, Rhoa, Ric8a, Rictor, Rida, Ripk3, Rnase4, Rnaseh2a, Rnmt,
Rnpep, Rock2, Rph3al, Rpl30, Rprd2, Rps6kb1, Rrbp1, Rsad2, RT1-S3, Rtn1, Ruvbl1, Ryk, S100b, Sack1f, Samd4b, Sart3, Scaf4, Scamp1, Scamp2, Scarb1, Scarb2, Scfd1, Scg2, Scg5, Scgb1a1,
Scn7a, Sdc2, Sdhaf2, Sds, Selenow-2, Serinc5, Serp1, Serpinb5, Serpinb9, Serping1, Serpinh1, Set, Sftpb, Sfxn1, Sh2b1, Sh2d4a, Sh3kbp1, Shb, Sigmar1, Sik2, Sin3b, Sipa1l1, Sirt2, Sirt7, Skic8,
Slbp, Slc11a2, Slc12a4, Slc12a7, Slc13a2, Slc16a7, Slc1a3, Slc22a1, Slc22a18, Slc22a5, Slc25a14, Slc25a17, Slc25a20, Slc27a1, Slc2a4, Slc30a4, Slc34a1, Slc35b1, Slc37a1, Slc37a4, Slc3a2, Slc41a2, Slc6a8, Slc7a1, Slc8a1,
Slc9a1, Slc9a2, Slco2a1, Slfn2, Slfn5, Smad2, Smad4, Smc3, Smn1, Snap25, Sncg, Snd1, Socs7, Sod2, Sod3, Sort1, Sos1, Speg, Spink8, Spr, Sprr1a, Sptan1, Sqle, Sqstm1, Srd5a1,
Srgn, Ss18, Ssbp1, Sst, St13, Stard3, Stat1, Stat2, Stip1, Stk24, Stk25, Stk38, Stk39, Stmp1, Strn4, Stx12, Stx4, Stx8, Sult2a1, Sumo1, Supt5h, Supv3l1, Svbp, Svop, Sycn,
Syngr2, Synj1, Tac1, Taf6, Tagln3, Tango2, Tatdn2, Tbc1d2b, Tbce, Tbk1, Tbp, Tcf21, Tcf3, Tcn2, Tcp11l2, Tent4a, Tep1, Tff2, Tfpi, Tfrc, Tgfb3, Tgfbr3, Tgm4, Tgoln2, Thbs4,
Thra, Thrsp, Timm10b, Timm17a, Tjp2, Tle1, Tln1, Tlr4, Tmem126b, Tmem171, Tmem183a, Tmem205, Tmem214, Tmem53, Tmem59, Tmem69, Tmem79, Tnfrsf21, Tnfsf13, Tnrc6b, Tns3, Tom1l2, Top1, Tor1aip1, Tp53,
Tpd52l2, Tpm4, Tpp2, Tpst2, Traf3ip2, Trap1, Trappc1, Trappc10, Trappc6b, Trhr, Trim3, Trim8, Ttc3, Ttc38, Ttr, Tuba4a, Tubb4b, Tubb5, Tubgcp4, Txnrd2, Tyro3, Ubac2, Ube2g1, Ube2g2, Ube2j2,
Ubqln1, Ubr1, Ubr5, Uchl1, Ugcg, Ugt1a1, Ugt8, Unc119, Unc50, Usf1, Uso1, Vamp2, Vat1, Vcf1, Vdac1, Vegfa, Vezf1, Vps26a, Vps33a, Vps33b, Vps45, Vps4a, Wbp11-2, Wdfy1, Wdfy3,
Wdr74, Wiz, Wsb2, Xdh, Xpnpep1, Xrn2, Xtbd1, Yif1a, Yipf3, Ylpm1, Ythdc1, Ythdf3, Zbtb38, Zc3h4, Zdhhc5, Zfp106, Zfp148, Zfp280d, Zfp326, Zfp36, Zfp386, Zfp622, Zftraf1, Zmym3, Zmym4,
Znrf1, Zranb2, Zswim8

Genes annotated directly: confidence 0, Array (895):
Nr1d1, Spp2, Rbmx, Dnaaf9, Ret, Prune2, Tnnc2, Ubtf, Palm2akap2, Runx1, Erbb3, Gnao1, Hpcal1, Kat5, Padi2, Nup210, Kcnj15, Cd3g, Tac3, Gbp2, Fra10ac1, Dlg2, Espn, Myh7, Rfc1,
Scn8a, Lmnb1, Kcnj11, Maob, Fbxo30, Man2a1, Arl5a, Ghsr, Mmp11, Glmn, Ptprz1, Kcnh2, Vcan, Lrwd1, Actr2, Capn1, Kcnq3, Pbsn, Gabra5, Plod1, Stat5a, Csnk1g2, Nop58, Clba1, Ces1c,
Kif3c, Cyp17a1, A2m, Arhgef4, Plod2, Cadps, Lyve1, Mpdz, Med25, Cd52, Asf1b, Ulk2, Htt, Cenpw, Dock8, Phf3, Trh, Bmp6, Cars2, C4bpb, Elavl4, Acsm3, Ddr2, Bet1, Olr1,
Slc1a1, Gabrb2, Cp, Vegfb, Sirpa, Dnase1, Chrm1, Lta, Adcy2, Kdr, Stx7, Asb1, Slc28a2, Hpgds, Slc15a4, Rasa2, Nefl, Pigl, Hmgxb4, Srd5a3, Syt4, Ier3, Pln, Pdpn, Grm7,
Gclc, Pdzd4, Reg1a, Rab8a, Camk4, Sptbn2, Mios, Hoga1, Clps, Tmem120a, Glp1r, Il4, Kit, Igll1, Scn1b, Irs2, Prim2, Klk1, Atp2b3, Oprm1, Camkk1, Ccdc117, Slc16a6, Abcc9, Atp4a,
Pde1b, Grk2, Rasgrp1, Map4k1, M0RCC9_RAT, Eef2k, Tbxas1, Klrb1a, Fam219b, Pgr, Zfp180, Pik3r2, Fdxr, Camlg, Arpp21, Tlcd5, Copz2, Nr0b2, Gabbr2, Atosb, Ak2, Sox13, Reg3g, Ttpa, Trpc1,
Anp32a, Cdh8, Galt, Crhbp, Cps1, Grik4, Zup1, Grb14, IGHG1_RAT, Cpa3, Rabep2, Gnrhr, Ncaph2, Mal, Fhip2a, Ube2q2, Exoc6, Fgf9, Kcna2, A0A0G2K8X5_RAT, Jag2, Shc2, Rassf5, Tmod2, Eva1a,
Kcnmb1, Zfp111, Serpini2, Pld2, Fcer1a, Cxxc5, Kcnc2, Arl10, Mafk, Tspan17, Rock1, Grin3a, Slc19a1, Wasl, Ppp1r16b, Slc1a2, Pdhx, Tcf12, Ppp3r1, Pla1a, Septin8, Nol3, Ak1, Plekha8, Cyp1b1,
E2f5, Zmat3, St6gal1, Kalrn, Cd5, Crhr1, Slc7a5, Tardbp, Rab8b, Stambp, Tns2, Myog, Nup107, Safb, Dync1i1, Foxa2, Ly6c, Irgq, Nme4, Hpca, Myl1, Plcl1, Cd38, Sgk2, Pde7a,
Gmpr, Dpysl2, Prickle2, Psen2, Semg1, Slc17a1, Thop1, F10, Cdcp1, Lck, Btd, RT1-M3-1, Ugt2b35, Prkaa1, Atxn3, Naa16, F1LW26_RAT, Akap11, Uck2, Syk, Hif1a, Rpap2, Zcchc8, Il6, Pdgfa,
Hspa13, Vom2r53, Lyn, Cst8, Slc27a2, LOC100910178, Hck, Dlg4, Slc30a2, Hr, Zfp423, Zfp697, Fas, Ppp3cb, Defal1, Plscr3, Vamp1, Rgs19, Cyp26b1, Cnga1, Cacna1c, Neurod1, Sycp3, Syp, Insrr,
Cd1d1, P2rx3, Cit, Alpi, Max, Kcnj14, Nos2, Penk, Acvr1c, Nipbl, Dpf1, Slc6a3, Mybph, Bcl2l11, Rad51ap1, Gnaz, Spon1, Fmod, Trib3, Ensa, Smim12, Scgb1d2, Rassf2, Tg, Slc25a23,
Snn, Nsf, Mbtps2, Plaur, Hsd3b5, Rilpl2, Ahsg, Tns1, Chchd6, Pelo, Pex11a, Rab11fip5, Nppc, Scaf1, Bbip1, Nr1h3, Pim3, Tnc, Prps2, Asgr1, Gjb2, Alkbh2, Grb10, Aldh1l1, Cep78,
Jak1, Gnb5, Kitlg, Dusp5, Nptx1, Tmem255b, LOC102555086, L1cam, Capn3, Pth1r, Pax4, Gskip, Rragb, Kcnj3, Pdp2, Tesc, Fance, Il1a, Cpg1, Cox6a2, Slc4a1, Zc3hc1, Chchd1, Egln3, Lgr4,
Opa1, Pafah1b3, Ptprh, Mgmt, Mgll, Nppa, Arf2, Ampd1, Scgb1d4, Stx1a, Acp3, Sdc3, Gabrg2, Lman1, Crppa, Hps3, Col11a1, Prl8a7, Kbtbd12, Ppp1r15a, Arg2, Ppp1r2, Ina, Zfp455l1, Gpr176,
Olfm1, Nup50, C3, Il1rap, Il6st, Atp2b2, Cdc20, Pcsk2, Chrm3, Skic2, Lrp2, Tmem101, Cilk1, Slc25a30, Fez1, Crlf2, R3hcc1, Amacr, Nr4a2, Slc6a6, Synj2, C7h22orf23, Cebpd, Mapkapk2, Afp,
Sema6b, Shank1, Ldhd, Fbln5, Trip10, Cblif, Fn3k, Vcam1, Arih2, Myl2, Htr3a, Cnga3, Lrfn4, Bub1b, Capn8, Ahr, Hsd17b13, Rgs4, Cox8b, Cd86, Prl8a4, Taf9b, Azgp1, Htr7, Urgcp,
Pde6d, Prkcg, Igsf6, Scn9a, Grik2, Abat, Scn4a, Inhba, Cyp1a2, Rxrg, Zfp426, Abcc1, Mbl1, Ngfr, Ift46, Hivep1, Nrp1, Scn3a, Cyp2b3, Cyp4a8, Vom1r97, Gulp1, Rsph1, Prpmp5, Atg13,
Prl, Rom1, Tacr2, Or10al7, Sh3gl2, Limk2, Dpy19l1, Ehf, Grpca, F2, Chrnb4, Rps6ka1, Calb2, Kcnk3, Dnm1, Gpx7, Mapk8ip2, Syt5, Bcl2, Slc6a9, Afdn, Ggt1, Ssrp1, Spry1, Cyp2c6,
Fgfr2, Dzip3, Ptgfr, Hpcal4, Syngr1, Akr1d1, Reln, Gfap, Chrm2, Nr2f1, LOC103689933, Sncb, Fyn, Uaca, Ifitm10, Htr4, Mmrn1, Mvk, Gabra4, Eno2, Avp, Rab4a, Hfe, Mme, Cyp2c23,
Scaf8, Serpina1, Npr1, Hpd, Agtr2, Aadat, Camk2b, Map1b, Cpa2, Prph, Slc14a2, Tmtc3, Abi2, Nos1, Osbpl2, Igfbp5, Ndufs1, Akr1c3l1, Cav3, Slc25a26, Nnat, Gip, Tulp1, Homer2, Ankrd24,
Rab3c, St3gal2, Olr59, Lenep, Ranbp3, Cd79b, Aard, Epb41, Pcbp4, Met, Dgkh, Pon1, Trappc14, Lbh, Ptger3, Atp1a3, Kdm3a, Mvd, Ambp, Frmd5, Cd247, Ppp1r21, Kcnj4, Stk10, Tubg1,
Leo1, Dennd3, Pde4d, Adprh, Cul2, Clk3, P22k15, Mipep, Amelx, Notch1, Schip1, Tmsb15b2, Slc6a1, Cyp7b1, Vwf, Mlh1, Chst10, Usp37, Arnt, Ptgs2, Lgals3bp, Arhgap25, Cd200, Spam1, Smad1,
Ehhadh, Plaa, Plcd1, Crispld2, Rgs8, Oas1a, Adcyap1r1, Cmss1, Glra1, Adgrl3, Rnf157, Cgrrf1, Zfp580, Mylk2, Emp1, Slc2a2, Hbe2, Cbs, Aqp7, Il10, Ptpre, Tyms, Fga, Evi5, Qpct,
Azi2, Uox, Rab12, Rasl11a, Actn4, Kpnb1, Cbfa2t2, Nog, Gpc6, Nfasc, Folh1, Kcnab2, Ptprm, Fgg, Bpifa2, Gusb, Tpo, Smcp, Ppp1r9b, Zfp775, Ehd4, Gk, Ola1, Rbl2, Rims1,
Cckbr, Mras, Fbxo21, Dgcr6, Pacsin2, St6galnac3, Crygd, Kcnab1, Kcnj1, Nrbp1, Pf4, Cdk5, Pla2g5, Pdzk1ip1, Pak3, Ints13, Stx1b, Zeb1, Acvr2a, Picalm, Dlgap1, Mapk12, Txnl4b, Slc23a3, Kcnma1,
Maz, Lepr, Xrcc5, Fst, Hgf, Mtpn, Ptpn11, Vps39, Urod, Cyp2c11, Trim32, Sptlc1, Vav2, Hipk3, Col12a1, Diablo, Csad, Cs, Med4, Cenatac, Rnf112, Kifc3, Kcna1, Arl2, Dpys,
Tshr, Syn1, Wt1, Asmt, Rasl11b, Bcl2l2, Mapre1, Nipsnap2, Ccnc, Myh9, Mobp, Klhl22, Ets1, Gap43, Phaf1, Rnf4, Mapk1, Otc, Stmn4, Phkg1, Ptgis, Cdh22, Ifnar1, Rabif, P2ry12,
Abhd13, Scfd2, Atf3, Itpka, Gzmbl2, Tle4, C1qc, Klk1c12, Exoc7, Tef, Prdm2, Gphn, Ugt2b, Axin2, Ptpn21, Slc1a6, Atp2b4, Cdc25b, Ssh3, Atp6v1b2, Zfp692, Si, Neo1, Cyp2g1, Agtr1b,
Tcf4, Hs6st1, Dnmt1, Defb1, Ddc, Csn3, Vipr1, Cpsf2, Egr4, Nr4a3, Dab2, Hba-a1, Rbfox2, Vamp5, Cck, Trappc3, Gpc2, Fggy, Lbr, Pitx2, Tnni3, Rnase3, Gria4, Apc, Ly86,
Grp, Nkiras2, Cacnb2, Ass1, Arhgef7, Celf2, Kcnn2, Slc4a4, Npy, Cdk18, Tsc2, Scg3, Nek9, Gdi1, Cspp1, Gabra1, Psmd10, Mxd4, Nos1ap, Chn1, Gja5, Pdlim5, Chrm5, Art2b, Cckar,
Ppp1r36, Plau, Helz, Cpb1, Pfkl, Slk, Aqp8, Cidea, Pnck, Bid, Araf, Mcm7, Csnk1a1, Gria3, Slc14a1, C8b, Igf1r, Ms4a2, Atp1b2, Mx2, Kcna4, Camkv, Prkd3, Sys1, Medag,
Lhb, Nr2f2, Creg1, Lrp3, Cpt1b, Ifngr1, Snrpn, Gnmt, Nme6, Myl7, Acot2, Cyp2e1, Srpk2, Fgfr1, Adcyap1, Hyal2, Sh2b3, Cgm4, Asic2, Ldb3, Nln, Zhx2, Atf2, Npr2, Celsr3,
Kctd15, Arrdc4, Triobp, Calca, Ndn, Ap3m2, Golga2, Ctsk, Pccb, Ccn1, Gria2, Cdk7, Slc22a3, Nthl1, Fen1, Bok, Pfkfb3, Rbp2, Slc2a5, Wipf3, Rab38, Renbp, Fam216a, Enpp3, Chrna7,
Begain, Lrch4, Gng7, Dgkg, Dspp, Usp19, Kcnc3, Msn, Adra2a, Il13, Slc10a2, Anxa3, Spop, Ykt6, Xylt2, Hnmt, Cntfr, Pik3r1, Cryba1, Fkbp1b, Cntnap1, Gpc1, Cdc42bpa, Mrto4, Cabp1,
Ncs1, Htr2a, Aifm2, Bend3, Cspg5, Impa2, Pros1, Abcc8, Pias2, Arsb, Tpbpa, Syn2, Pcsk5, Nubpl, Mllt3, Frmd6, Il1r1, Wbp4, Rhoxf5, Itgb7

Genes annotated directly: confidence 3, Array (189):
Acaa2, Actb, Actc1, Actg2, Adh4, Aldoa, Atp1a1, Atp1b1, Atp5f1b, Atp5f1d, Atp5f1e, Atp5if1, Atp5pd, Atp5pf, Atp5po, B2m, Bsg, Btg1, Ca2, Calm1, Canx, Cd24, Cd74, Cd9, Churc1,
Ckmt1, Cnbp, Col1a1, Col3a1, Cox4i1, Cox5a, Cox5b, Cox6a1, Cox7b, Cox8a, Cst3, Cstb, Cycs-ps9, Dcn, Ddx3x, Eef1a1, Eef1g, Eef2, Eif4g2, Eno1, ENSRNOP00000040703, Etfa, F1LVL9_RAT, Fabp1, Fdps,
Gapdh, Glul, Gnas, Gpr15lg, Gpx1, Gsto1, Guca2a, Hba-a2, Hbb-b1, Higd1a, Hmgcs2, Hnrnpa2b1, Hsp90ab1, Hsp90b1, Hspa5, Hspd1, Hspe1, KACB_RAT, Kctd13, Klf4, Krt18, Krt19, Krt8, Lgals3, Lgals4,
LOC100910336, LOC102555453, LOC687780-2, Mdh2, Mgst3, Micos13, Mpc1, Ms4a8, mt-Co1, mt-Co2, mt-Cytb, mt-Nd1, mt-Nd2, mt-Nd4, Mtch2, Mthfr, Muc2, Myh11, Myl12a, Myl9, Naca, Ndufa6, Ndufb11, Ndufb8, Ndufb9,
Oaz1, Oaz2, P4hb, Pgam1, Pgk1, Pigr, Ppial4d, Ppp1cb, Prdx1, Prdx6, Psap, Psma2, Psma6, Psmb4, Psmb5, Psme1, Ptma, Rab11a, Rack1-2, Rpl10a, Rpl11, Rpl13, Rpl13a, Rpl15, Rpl17-2,
Rpl18, Rpl18a, Rpl19, Rpl22, Rpl23, Rpl23a, Rpl24, Rpl26, Rpl27, Rpl27a, Rpl29, Rpl3, Rpl31, Rpl32, Rpl35, Rpl36, Rpl37l1, Rpl4, Rpl5, Rpl6-ps1, Rpl7a-2, Rpl8, Rpl9, Rplp0, Rplp2,
Rps11, Rps13, Rps15, Rps16, Rps18, Rps2, Rps23, Rps25, Rps27l, Rps3, Rps3a, Rps4x, Rps5, Rps6, Rps7, Rps8, Rpsa, S100a10, S100g, Sem1, Slc25a5, Sparc, Spint2, Ssr4, Sub1,
Suclg1, Tagln, Tmsb10, Tmsb4x, Tpm1, Tpm2, Tsc22d1, Tspan8, Tst, Uba52, Uqcrfs1, Ywhah, Ywhaz, Zg16

Term: large intestine
The more terminal division of the vertebrate intestine that is wider and shorter than the small intestine, typically divided into cecum, colon, and rectum, and concerned especially with the resorption of water and the formation of feces.
Identifier: BTO:0000706
Parent terms: part of intestine
Child terms with annotated genes: colon (13141)
